Organism: Xenopus tropicalis
Source: Gene Ontology annotations
Aspect: molecular function
Evidence codes: IBA biological aspect of ancestor

Genes annotated directly: enables, IBA (6):
- cacng7
- cacng2
- cacng4
- cacng3
- cacng5
- cacng8

Further genes annotated to more specific terms (77):
- stom (stomatin)
- stimate (STIM activating enhancer)
- stoml1 (stomatin like 1)
- slc30a1 (solute carrier family 30 member 1)
- stim1 (stromal interaction molecule 1)
- LOC100494007
- nedd4l (NEDD4 like E3 ubiquitin protein ligase)
- stoml3 (stomatin like 3)
- wnk1 (WNK lysine deficient protein kinase 1)
- fgf14 (fibroblast growth factor 14)
- kcnv1
- fxyd2
- LOC100496654 (uncharacterized LOC100496654)
- rangrf (RAN guanine nucleotide release factor)
- scn3b
- snta1 (syntrophin, alpha 1)
- bsnd
- wnk4 (WNK lysine deficient protein kinase 4)
- kcnf1
- kcnmb2
- scn1b
- kcng3
- kcnip1
- gem (GTP binding protein overexpressed in skeletal muscle)
- wnk2 (WNK lysine deficient protein kinase 2)
- scn2b
- kcng1
- cabp4 (calcium binding protein 4)
- kcnab1
- stim2 (stromal interaction molecule 2)
- fgf12 (fibroblast growth factor 12)
- kcng4
- fxyd1
- scn4b
- kcnb2
- amigo1 (adhesion molecule with Ig-like domain 1)
- mcub (mitochondrial calcium uniporter dominant negative beta subunit)
- rrad (Ras-related associated with diabetes)
- kcns1
- dpp6 (dipeptidyl-peptidase 6)
- stoml4 (stomatin like 4)
- cacng1
- LOC100488380 (uncharacterized LOC100488380)
- kcns2
- lrrc52 (leucine rich repeat containing 52)
- fxyd7
- wnk3 (WNK lysine deficient protein kinase 3)
- kcne1
- rem2 (RAS (RAD and GEM)-like GTP binding 2)
- kcnmb3
- stac2 (SH3 and cysteine rich domain 2)
- kcnb1
- kcnip3
- kcng2
- kcns3
- kcnip4
- smdt1 (single-pass membrane protein with aspartate-rich tail 1)
- fgf11 (fibroblast growth factor 11)
- cabp2 (calcium binding protein 2)
- kcnmb4
- dpp10 (dipeptidyl-peptidase 10 (inactive))
- LOC101730999 (probable zinc transporter protein DDB_G0282067)
- kcnip2
- cabp1 (calcium binding protein 1)
- fxyd6
- fgf13 (fibroblast growth factor 13)
- kcnab3
- stac (SH3 and cysteine rich domain)
- kcnab2
- LOC101730384 (stromal interaction molecule 2)
- LOC100488580 (sodium/potassium-transporting ATPase subunit gamma-like)
- cacng6
- akap9 (A-kinase anchoring protein 9)
- rem1 (RAS (RAD and GEM)-like GTP-binding 1)
- kcnv2
- kcnmb1
- fxyd3

GO term: channel regulator activity
Binds to and modulates the activity of a channel. A channel catalyzes energy-independent facilitated diffusion, mediated by passage of a solute through a transmembrane aqueous pore or channel.
Identifier: GO:0016247
Parent terms: is a transporter regulator activity
Child terms with annotated genes: channel inhibitor activity (14); channel activator activity (2); ion channel regulator activity (76)
